# autosomal dominant intellectual developmental disorder 10

Organism: Homo sapiens
Source: Rat Genome Database disease ontology annotations
Evidence codes: IAGP association of genotype and phenotype

An autosomal dominant intellectual developmental disorder that has material basis in an autosomal dominant mutation of the CACNG2 gene on chromosome 22q12.3.

Genes annotated directly (1):
- CACNG2 (calcium voltage-gated channel auxiliary subunit gamma 2): IAGP from ClinVar; IAGP from OMIM; IAGP from ClinVar PMID:21376300; 2 more

Identifier: DOID:0070040
Synonyms: autosomal dominant mental retardation 10; autosomal dominant non-syndromic intellectual disability 10; CACNG2-RELATED CONDITION; INTELLECTUAL DISABILITY, AUTOSOMAL DOMINANT 10; MRD10
Parent terms: is a autosomal dominant intellectual developmental disorder
